Organism: Homo sapiens
Source: miEAA, NPInter mature

microRNAs (3):
hsa-miR-6893-3p, hsa-miR-138-2-3p, hsa-miR-370-3p

microRNA set: NONHSAG024988
